sweat gland disease
Xenopus laevis, Alliance of Genome Resources disease annotations

A skin disease located in the sweat glands.

Identifier: DOID:1383
Synonyms: sweat gland diseases
Parent terms: is a skin disease
Child terms with annotated genes: hypohidrosis (16); hidradenitis (8); Hyperhidrosis (7)
Evidence codes: IEA electronic annotation

Associated genes (5):
- cat.2.L (catalase, gene 2 L homeolog): marker via orthology, IEA based on CAT (Hsa)
- cat.2.S (catalase, gene 2 S homeolog): marker via orthology, IEA based on CAT (Hsa)
- cat.3.L (catalase, gene 3 L homeolog): marker via orthology, IEA based on CAT (Hsa)
- cat.3.S (catalase, gene 3 S homeolog): marker via orthology, IEA based on CAT (Hsa)
- cat.L (catalase, gene 1 L homeolog): marker via orthology, IEA based on CAT (Hsa)

Further genes annotated to more specific terms (31):
edaradd.L, klhl7.S, psen1.S, psenen.L, lef1.S, kdf1.S, tnf.L, cldn10.L, ntrk1.S, ntrk1.L, crlf1.L, ca12.L, ncstn.S, crlf1.S, kdf1.L, nfkbia.L, lef1.L, clcf1.S, nfkbia.S, ncstn.L, edar.S, psen1.L, ikbkg.L, tnf.S, clcf1.L,
eda.S, edaradd.S, itpr2.L, eda.L, edar.L, psenen.S
